Organism: Mus musculus
Source: Rat Genome Database disease ontology annotations
Evidence codes: IAGP association of genotype and phenotype; ISO sequence orthology

Genes annotated directly (1):
- Tor1a (torsin family 1, member A (torsin A)): IAGP from MouseDO; ISO from CTD; ISO from OMIM; 1 more

Disease: torsion dystonia 1
A generalized dystomia characterized by autosomal dominant inheritance of dystonia usually presenting initially as focal, typically in the limbs, but often generalizes with age that has material basis in heterozygous mutation in the TOR1A gene on chromosome 9q34.
Identifier: DOID:0060730
Synonyms: dystonia musculorum deformans 1; dystonia musculorum deformans type 1; DYT1; early-onset generalized torsion dystonia; Early-Onset Primary Dystonia; Early onset torsion dystonia
Parent terms: is a autosomal dominant disease; is a Dystonia Musculorum Deformans
